Gene list: BMX
Species: Homo sapiens
Database: Harmonizome dataset PhosphoSitePlus Substrates of Kinases
Description: BMX non-receptor tyrosine kinase. This gene encodes a non-receptor tyrosine kinase belonging to the Tec kinase family. The protein contains a PH-like domain, which mediates membrane targeting by binding to phosphatidylinositol 3,4,5-triphosphate (PIP3), and a SH2 domain that binds to tyrosine-phosphorylated proteins and functions in signal transduction. The protein is implicated in several signal transduction pathways including the Stat pathway, and regulates differentiation and tumorigenicity of several types of cancer cells. Multiple alternatively spliced variants, encoding the same protein, have been identified.[provided by RefSeq, Sep 2009] (NCBI Entrez Gene Database, 660)
Link: http://www.ncbi.nlm.nih.gov/gene/660
Set type: kinase
Association: substrate-kinase associations from low-throughput or high-throughput phosphoproteomics data
Measurement: association by data aggregation

Genes (8):
RUFY1, PIM1, BCAR1, TNK2, PTK2, BAK1, MET, FGFR1
